# PMC9692040-mmc1.xlsx-2 CRAPOME FILTERED SAFB-T Gene Names SAFB

Organism: Homo sapiens
Source: Enrichr library Rummagene transcription factors
Set type: gene sets mined from supplementary tables of open-access papers
Resource: https://rummagene.com/

Genes (118):
- ALDH1A2 (aldehyde dehydrogenase 1 family member A2)
- ARG1 (arginase 1)
- ARHGAP28 (Rho GTPase activating protein 28)
- ARL6IP4 (ARF like GTPase 6 interacting protein 4)
- AZGP1 (alpha-2-glycoprotein 1, zinc-binding)
- BCAS2 (BCAS2 pre-mRNA processing factor)
- BTBD7 (BTB domain containing 7)
- BTF3 (basic transcription factor 3)
- BTF3L4 (basic transcription factor 3 like 4)
- BYSL (bystin like)
- CALML5 (calmodulin like 5)
- CASP14 (caspase 14)
- CCDC124 (coiled-coil domain containing 124)
- CDC5L (cell division cycle 5 like)
- CKMT1A (creatine kinase, mitochondrial 1A)
- CKMT1B (creatine kinase, mitochondrial 1B)
- CRB3 (crumbs cell polarity complex component 3)
- DDX1 (DEAD-box helicase 1)
- DDX21 (DExD-box helicase 21)
- DDX5 (DEAD-box helicase 5)
- DECR1 (2,4-dienoyl-CoA reductase 1)
- DHX15 (DEAH-box helicase 15)
- DHX30 (DExH-box helicase 30)
- DHX9 (DExH-box helicase 9)
- DNAJC9 (DnaJ heat shock protein family (Hsp40) member C9)
- DSC1 (desmocollin 1)
- EBNA1BP2 (EBNA1 binding protein 2)
- EDF1 (endothelial differentiation related factor 1)
- EFCAB3 (EF-hand calcium binding domain 3)
- FAM120A (family with sequence similarity 120 member A)
- FTSJ3 (FtsJ RNA 2'-O-methyltransferase 3)
- G3BP1 (G3BP stress granule assembly factor 1)
- GAPDH (glyceraldehyde-3-phosphate dehydrogenase)
- GGCT (gamma-glutamylcyclotransferase)
- GOLM1 (golgi membrane protein 1)
- GTPBP4 (GTP binding protein 4)
- H1-10 (H1.10 linker histone)
- H1-5 (H1.5 linker histone, cluster member)
- HDLBP (high density lipoprotein binding protein)
- HNRNPA2B1 (heterogeneous nuclear ribonucleoprotein A2/B1)
- HNRNPA3 (heterogeneous nuclear ribonucleoprotein A3)
- HNRNPF (heterogeneous nuclear ribonucleoprotein F)
- HNRNPM (heterogeneous nuclear ribonucleoprotein M)
- HNRNPR (heterogeneous nuclear ribonucleoprotein R)
- HNRNPU (heterogeneous nuclear ribonucleoprotein U)
- HP1BP3 (heterochromatin protein 1 binding protein 3)
- HSPA9 (heat shock protein family A (Hsp70) member 9)
- HSPB1 (heat shock protein family B (small) member 1)
- ILF2 (interleukin enhancer binding factor 2)
- ILF3 (interleukin enhancer binding factor 3)
- KIF14 (kinesin family member 14)
- KLHL36 (kelch like family member 36)
- KPNA2 (karyopherin subunit alpha 2)
- KRR1 (KRR1 small subunit processome component)
- LARP1 (La ribonucleoprotein 1, translational regulator)
- LARP4 (La ribonucleoprotein 4)
- LARP7 (La ribonucleoprotein 7, transcriptional regulator)
- LSG1 (large 60S subunit nuclear export GTPase 1)
- LSM12 (LSM12 homolog)
- LSM14B (LSM family member 14B)
- LUC7L2 (LUC7 like 2, pre-mRNA splicing factor)
- LUC7L3 (LUC7 like 3 pre-mRNA splicing factor)
- MATR3 (matrin 3)
- MECP2 (methyl-CpG binding protein 2)
- MTDH (metadherin)
- MVP (major vault protein)
- NACA (nascent polypeptide associated complex subunit alpha)
- NCOA5 (nuclear receptor coactivator 5)
- NPM1 (nucleophosmin 1)
- NUCLEOLIN (nucleolin multifunctional protein)
- NUFIP2 (nuclear FMR1 interacting protein 2)
- NUSAP1 (nucleolar and spindle associated protein 1)
- PA2G4 (proliferation-associated 2G4)
- PABPC1 (poly(A) binding protein cytoplasmic 1)
- PABPC3 (poly(A) binding protein cytoplasmic 3)
- PCMT1 (protein-L-isoaspartate (D-aspartate) O-methyltransferase)
- PDAP1 (PDGFA associated protein 1)
- RACK1 (receptor for activated C kinase 1)
- RALY (RALY heterogeneous nuclear ribonucleoprotein)
- RBM39 (RNA binding motif protein 39)
- RPL35A (ribosomal protein L35a)
- S100A7 (S100 calcium binding protein A7)
- S100A7A (S100 calcium binding protein A7A)
- S100A7P3 (S100 calcium binding protein A7 pseudogene 3)
- S100A8 (S100 calcium binding protein A8)
- S100A9 (S100 calcium binding protein A9)
- SAFB (scaffold attachment factor B)
- SAFB2 (scaffold attachment factor B2)
- SERBP1 (SERPINE1 mRNA binding protein 1)
- SKP1 (S-phase kinase associated protein 1)
- SNRPA (small nuclear ribonucleoprotein polypeptide A)
- SNRPA1 (small nuclear ribonucleoprotein polypeptide A')
- SNRPD2 (small nuclear ribonucleoprotein D2 polypeptide)
- SNRPD3 (small nuclear ribonucleoprotein D3 polypeptide)
- SNRPE (small nuclear ribonucleoprotein polypeptide E)
- SPATS2L (spermatogenesis associated serine rich 2 like)
- SRP14 (signal recognition particle 14)
- SRP68 (signal recognition particle 68)
- SRP72 (signal recognition particle 72)
- SRPK1 (SRSF protein kinase 1)
- SRRM1 (serine and arginine repetitive matrix 1)
- SRSF6 (serine and arginine rich splicing factor 6)
- SRSF7 (serine and arginine rich splicing factor 7)
- STAU1 (staufen double-stranded RNA binding protein 1)
- STRN3 (striatin 3)
- TGM3 (transglutaminase 3)
- TOP1 (DNA topoisomerase I)
- TOP2B (DNA topoisomerase II beta)
- TRIM56 (tripartite motif containing 56)
- TRPM8 (transient receptor potential cation channel subfamily M member 8)
- VIM (vimentin)
- YBX1 (Y-box binding protein 1)
- YBX2 (Y-box binding protein 2)
- YBX3 (Y-box binding protein 3)
- YWHAZ (tyrosine 3-monooxygenase/tryptophan 5-monooxygenase activation protein zeta)
- ZC3H18 (zinc finger CCCH-type containing 18)
- ZC3HAV1 (zinc finger CCCH-type containing, antiviral 1)
- ZFYVE16 (zinc finger FYVE-type containing 16)

Study: PMC9692040
